microRNA set: RP11-66A2.2
Species: Homo sapiens
Database: miEAA, NPInter mature

microRNAs (1):
- hsa-miR-433-3p
